Organism: Homo sapiens
Source: Alliance of Genome Resources disease annotations
Evidence codes: IAGP association of genotype and phenotype; IEA electronic annotation; IEP expression pattern

Associated genes (2):
- HR (HR lysine demethylase and nuclear receptor corepressor): implicated via orthology, IEA based on Hr (Mmu) | implicated, IAGP
- IL4 (interleukin 4): marker, IEP PMID:20671941

Disease: alopecia universalis
An alopecia characterized by the complete loss of hair on the scalp and body.
Identifier: DOID:0050634
Synonyms: alopecia universalis congenita; ALUNC; generalized atrichia
Parent terms: is a autosomal recessive disease; is a alopecia
